# regulation of protein stability (GO:0031647)

Organism: Mus musculus
Source: miEAA, GO Annotations indirect mature

microRNAs (184):
mmu-miR-323-3p, mmu-miR-297a-5p, mmu-miR-669f-3p, mmu-miR-1904, mmu-miR-214-3p, mmu-miR-5114, mmu-miR-339-5p, mmu-miR-93-5p, mmu-miR-92a-3p, mmu-miR-466o-3p, mmu-miR-760-3p, mmu-miR-10b-5p, mmu-miR-615-5p, mmu-miR-3082-5p, mmu-miR-34a-5p, mmu-miR-449b, mmu-let-7a-5p, mmu-miR-24-3p, mmu-miR-34c-5p, mmu-miR-217-5p, mmu-miR-466h-5p, mmu-miR-16-5p, mmu-let-7f-5p, mmu-miR-3085-3p, mmu-miR-3969,
mmu-miR-503-5p, mmu-miR-202-3p, mmu-miR-703, mmu-miR-466d-3p, mmu-miR-3062-5p, mmu-miR-546, mmu-miR-1199-5p, mmu-miR-467g, mmu-miR-410-3p, mmu-miR-3089-5p, mmu-miR-9-5p, mmu-miR-706, mmu-miR-882, mmu-miR-331-3p, mmu-miR-883b-5p, mmu-miR-185-5p, mmu-miR-340-5p, mmu-miR-449a-5p, mmu-let-7c-5p, mmu-let-7g-5p, mmu-miR-466j, mmu-miR-106b-5p, mmu-miR-466e-5p, mmu-miR-758-3p, mmu-miR-665-3p,
mmu-miR-466n-3p, mmu-miR-132-3p, mmu-miR-687, mmu-miR-3098-3p, mmu-miR-5101, mmu-miR-181a-5p, mmu-miR-298-5p, mmu-miR-466p-5p, mmu-miR-362-3p, mmu-let-7b-5p, mmu-miR-466i-5p, mmu-miR-1897-5p, mmu-miR-34b-5p, mmu-miR-499-5p, mmu-miR-466o-5p, mmu-miR-1946a, mmu-miR-20b-5p, mmu-miR-216a-5p, mmu-miR-5135, mmu-miR-210-3p, mmu-miR-2136, mmu-miR-3473a, mmu-miR-3470b, mmu-miR-467f, mmu-miR-19b-3p,
mmu-miR-344e-3p, mmu-miR-29b-1-5p, mmu-miR-204-5p, mmu-miR-3064-5p, mmu-miR-369-3p, mmu-miR-137-3p, mmu-miR-1943-5p, mmu-miR-145a-5p, mmu-miR-466i-3p, mmu-miR-497a-5p, mmu-miR-466a-3p, mmu-miR-21a-5p, mmu-miR-3105-3p, mmu-miR-466l-5p, mmu-miR-20a-5p, mmu-miR-466m-3p, mmu-miR-876-5p, mmu-miR-223-3p, mmu-let-7e-5p, mmu-miR-98-5p, mmu-miR-1961, mmu-miR-709, mmu-miR-466f-5p, mmu-miR-466b-5p, mmu-miR-130b-3p,
mmu-miR-743b-3p, mmu-miR-17-5p, mmu-miR-124-3p, mmu-miR-429-3p, mmu-miR-301a-3p, mmu-miR-381-3p, mmu-miR-743a-3p, mmu-miR-3473c, mmu-miR-292a-5p, mmu-miR-148a-3p, mmu-miR-466d-5p, mmu-miR-7b-5p, mmu-miR-26b-5p, mmu-miR-804, mmu-miR-10a-5p, mmu-miR-139-5p, mmu-miR-152-3p, mmu-miR-568, mmu-miR-466e-3p, mmu-miR-144-3p, mmu-miR-759, mmu-miR-539-3p, mmu-miR-3059-5p, mmu-miR-669m-5p, mmu-miR-466k,
mmu-miR-329-3p, mmu-miR-138-5p, mmu-miR-362-5p, mmu-miR-130a-3p, mmu-miR-1264-3p, mmu-miR-449c-5p, mmu-miR-181b-5p, mmu-miR-486a-5p, mmu-miR-541-5p, mmu-miR-384-3p, mmu-miR-18a-5p, mmu-miR-195a-5p, mmu-miR-15a-5p, mmu-miR-344d-3p, mmu-let-7d-5p, mmu-miR-324-3p, mmu-miR-466c-5p, mmu-miR-704, mmu-miR-686, mmu-miR-721, mmu-miR-466a-5p, mmu-miR-363-3p, mmu-miR-335-3p, mmu-miR-374b-5p, mmu-miR-1195,
mmu-miR-466m-5p, mmu-miR-301b-3p, mmu-miR-106a-5p, mmu-miR-153-3p, mmu-miR-205-5p, mmu-miR-466q, mmu-miR-1938, mmu-miR-297b-3p, mmu-miR-5107-5p, mmu-miR-290a-5p, mmu-miR-494-3p, mmu-miR-5126, mmu-miR-365-3p, mmu-miR-149-5p, mmu-miR-3072-3p, mmu-miR-3076-3p, mmu-let-7i-5p, mmu-miR-23a-5p, mmu-miR-696, mmu-miR-338-3p, mmu-miR-669m-3p, mmu-miR-466f-3p, mmu-miR-122-5p, mmu-miR-129-5p, mmu-miR-448-5p,
mmu-miR-425-5p, mmu-miR-363-5p, mmu-miR-3084-3p, mmu-miR-741-3p, mmu-miR-19a-3p, mmu-miR-30e-5p, mmu-miR-1894-5p, mmu-miR-1187, mmu-miR-26a-5p
